Set: PMC8037590 F1
Species: Homo sapiens
Database: Enrichr library PFOCR Pathways 2023
Study: PMC8037590
Set type: genes read from a pathway figure of a published paper
Resource: https://pfocr.wikipathways.org/

Genes (17):
DEPTOR, TSC1, MDM2, GRB2, BAX, BAD, BCL2, RICTOR, TSC2, PDK1, KMT2D, RPS6, EIF4E, RHEB, FOXO1, MTOR, PTEN
